ACTR8
Homo sapiens, miEAA, NPInter mature

microRNAs (14):
hsa-miR-767-3p, hsa-miR-423-3p, hsa-miR-142-3p, hsa-miR-616-3p, hsa-miR-105-3p, hsa-miR-125b-1-3p, hsa-miR-504-5p, hsa-miR-125a-3p, hsa-miR-365a-3p, hsa-miR-874-3p, hsa-miR-1252-5p, hsa-miR-373-3p, hsa-miR-31-3p, hsa-miR-5590-3p
